Organism: Arabidopsis thaliana
Source: Gene Ontology annotations
Aspect: biological process
Evidence codes: IDA direct assay; IEA electronic annotation

Genes annotated directly (1):
- AT3G19940 (Major facilitator superfamily protein): acts upstream of or within, IDA PMID:26893494

Genes annotated directly: involved in, IEA (5):
- AT1G05030 (Major facilitator superfamily protein)
- AT1G67300 (Major facilitator superfamily protein)
- MSS1 (Major facilitator superfamily protein)
- PMT5 (polyol/monosaccharide transporter 5)
- SGB1 (Major facilitator superfamily protein)

Further genes annotated to more specific terms (9):
- AT1G34020 (Nucleotide-sugar transporter family protein)
- AT3G57990 (uncharacterized protein)
- AT4G09810 (Nucleotide-sugar transporter family protein)
- AT5G17010 (Major facilitator superfamily protein)
- AT5G59250 (Major facilitator superfamily protein)
- STP14 (sugar transporter 14)
- SWEET16 (Nodulin MtN3 family protein)
- SWEET17 (Nodulin MtN3 family protein)
- VGT1 (vacuolar glucose transporter 1)

GO term: hexose transmembrane transport
The process in which hexose is transported across a membrane. Hexoses are aldoses with a chain of six carbon atoms in the molecule.
Identifier: GO:0008645
Parent terms: is a monosaccharide transmembrane transport
Child terms with annotated genes: fructose transmembrane transport (3); galactose transmembrane transport (3); mannose transmembrane transport (1); D-glucose transmembrane transport (6)
